microRNA set: ERBB2 signaling pathway (GO:0038128)
Species: Homo sapiens
Database: miEAA, GO Annotations indirect mature

microRNAs (105):
- hsa-miR-454-5p
- hsa-miR-4478
- hsa-miR-191-3p
- hsa-miR-6780a-5p
- hsa-miR-100-5p
- hsa-miR-1178-3p
- hsa-miR-6883-5p
- hsa-miR-6086
- hsa-miR-181d-5p
- hsa-miR-30a-5p
- hsa-miR-622
- hsa-miR-4257
- hsa-miR-6785-5p
- hsa-miR-30b-3p
- hsa-miR-4740-3p
- hsa-miR-548as-3p
- hsa-miR-6788-5p
- hsa-miR-192-5p
- hsa-miR-940
- hsa-miR-30c-1-3p
- hsa-miR-3689b-3p
- hsa-miR-3926
- hsa-miR-124-3p
- hsa-miR-19b-3p
- hsa-miR-6742-3p
- hsa-miR-181a-5p
- hsa-miR-548s
- hsa-miR-31-5p
- hsa-miR-661
- hsa-miR-3929
- hsa-miR-182-5p
- hsa-miR-1306-5p
- hsa-miR-542-3p
- hsa-miR-3614-5p
- hsa-miR-4649-3p
- hsa-miR-7-5p
- hsa-miR-30c-2-3p
- hsa-miR-1910-3p
- hsa-miR-203a-3p
- hsa-miR-6808-5p
- hsa-miR-4470
- hsa-miR-1228-3p
- hsa-miR-3675-3p
- hsa-miR-181b-5p
- hsa-miR-375-3p
- hsa-miR-3689c
- hsa-miR-6720-5p
- hsa-miR-34b-3p
- hsa-miR-548c-3p
- hsa-miR-6499-3p
- hsa-miR-6884-5p
- hsa-miR-1247-3p
- hsa-miR-6799-5p
- hsa-miR-5587-5p
- hsa-miR-34a-5p
- hsa-miR-6500-3p
- hsa-miR-4722-5p
- hsa-miR-92a-3p
- hsa-miR-665
- hsa-miR-4252
- hsa-miR-6516-5p
- hsa-miR-6779-5p
- hsa-miR-133b
- hsa-miR-942-3p
- hsa-miR-4774-5p
- hsa-miR-149-3p
- hsa-miR-4728-5p
- hsa-miR-21-5p
- hsa-miR-7106-5p
- hsa-miR-23b-3p
- hsa-miR-6849-3p
- hsa-miR-142-3p
- hsa-miR-6511a-5p
- hsa-miR-455-3p
- hsa-miR-33b-5p
- hsa-miR-4701-3p
- hsa-miR-7160-5p
- hsa-miR-451a
- hsa-miR-377-5p
- hsa-miR-6736-5p
- hsa-miR-377-3p
- hsa-miR-6807-5p
- hsa-miR-485-5p
- hsa-miR-33a-5p
- hsa-miR-766-3p
- hsa-miR-148b-3p
- hsa-miR-1262
- hsa-miR-6893-5p
- hsa-miR-19a-3p
- hsa-miR-652-5p
- hsa-miR-1245b-3p
- hsa-miR-582-3p
- hsa-miR-215-5p
- hsa-miR-150-5p
- hsa-miR-484
- hsa-miR-2467-3p
- hsa-miR-205-5p
- hsa-miR-6776-5p
- hsa-miR-181c-5p
- hsa-miR-26b-5p
- hsa-miR-6512-3p
- hsa-miR-1273h-5p
- hsa-miR-1827
- hsa-miR-135a-5p
- hsa-miR-3689a-3p
